cAMP response element binding (GO:0035497)
Gallus gallus, miEAA, GO Annotations indirect mature

microRNAs (3):
- gga-let-7i
- gga-miR-15b-5p
- gga-miR-456-3p
